Organism: Mus musculus
Source: MSigDB 2026.2.Mm, Mammalian Phenotype Ontology

Members (9):
Cep57 Tbx6 Clec3b Bmper Loxl3 Hes7 Nkx3-2 Mycn Lfng

Gene set: MP_ABNORMAL_VERTEBRAL_BODY_DEVELOPMENT
anomalous formation of the main portion of the vertebra anterior to the vertebral canal, and distinct from the vertebral arch
Exact source: MP:0005227
